Gene set: PMC9307901-mmc2.xlsx-S5-GATA6-AS1 GATA6
Species: Homo sapiens
Database: Enrichr library Rummagene transcription factors
Study: PMC9307901
Set type: gene sets mined from supplementary tables of open-access papers
Resource: https://rummagene.com/

Genes (973):
A1CF, AARS2, ABCB4, ABCC3, ABHD2, ABTB2, ACCSL, ACVR1B, ADAD1, ADAMTS9, ADAMTSL1, ADAT1, ADCY9, ADD2, ADD3, ADM, ADRA2B, ADRA2C, AFAP1, AFAP1L2, AIRE, AK9, AKAP13, AKT1S1, ALDH1A2,
ALG5, ALOX15, AMOTL1, AMPD3, ANK3, ANKRD33B, ANKRD42, ANKRD55, AOAH, APOBR, APOC1, APOH, ARG2, ARHGAP26, ARHGEF3, ARL13B, ARL16, ARMC1, ARMC8, ARMC9, ARPP19, ASF1A, ASPM, ASXL3, ATAD3A,
ATAD3B, ATAD3C, ATG13, ATG3, ATG9B, ATOSB, ATP1B2, ATP2A2, ATP2C2, ATP5MK, ATXN1, ATXN2, AURKA, BACH1, BACH2, BAK1, BAMBI, BARD1, BARHL2, BAZ1B, BCL2L10, BCS1L, BECN2, BHLHE40, BICC1,
BLCAP, BLVRB, BMP15, BMP6, BNC1, BOD1, BOD1L2, BORCS5, BPGM, BPNT2, BRAT1, BRICD5, BRINP1, BRMS1, BTG3, BTG4, BTN1A1, BUB1B, BYSL, C1QA, C1QBP, C3AR1, CA2, CAMLG, CAMSAP1,
CAPN13, CAPRIN2, CARMIL1, CASK, CBFA2T3, CCDC121, CCDC15, CCDC169-SOHLH2, CCDC177, CCDC181, CCDC25, CCDC27, CCDC71L, CCDC86, CCN2, CCNB3, CCND2, CCR3, CCS, CCSER1, CCT7, CCZ1, CCZ1B, CD2BP2, CD36,
CDCA7L, CDH12, CDH17, CDH3, CDIPT, CDON, CDR2L, CELF1, CELF2, CELSR1, CEMIP2, CEP295, CEP57, CERS1, CFAP77, CFAP92, CGREF1, CHAMP1, CHD7, CHST2, CHST5, CHST6, CHST8, CINP, CIRSR,
CITED4, CKMT2, CLDN11, CLDN6, CLEC4D, CLEC6A, CLIP4, CLPP, CMKLR1, CMTM3, CMTR1, CNFN, CNGA1, CNOT4, CNRIP1, CNTFR, CNTRL, COL22A1, COL28A1, COL6A6, CORO1A, CPEB4, CPOX, CPS1, CR2,
CRB3, CREB3L2, CREB5, CRIP2, CRISPLD1, CRMP1, CRYM, CSRP2, CTAGE1, CTAGE15, CTAGE4, CTAGE6, CTAGE8, CTAGE9, CTCFL, CTDSP1, CTNNA2, CTNNBIP1, CTNND2, CTTNBP2NL, CTXN1, CUX1, CUX2, CWC25, CXADR,
CYCS, CYP1B1, CYP24A1, DAAM1, DAB1, DAW1, DCAF5, DCAF7, DCHS2, DCLK2, DCP1A, DCPH1, DCT, DCUN1D3, DDX4, DDX49, DDX59, DENND11, DEPDC7, DERL2, DGKI, DHRS3, DLC1, DLGAP5, DMRTA1,
DMRTB1, DNAAF9, DNAH11, DNAH17, DNAH3, DNAH9, DNAJC13, DNAJC15, DOC2A, DOP1A, DOP1B, DPH2, DPP4, DPPA4, DPPA5, DR1, DRAM1, DUSP1, DUSP10, DUSP19, DUSP4, DUT, DYNC2H1, DYNC2I1, DZIP1,
EBF1, EBF2, EED, EEF1AKMT4, EFNB2, EFNB3, EGFLAM, EGLN3, EHMT1, EIF2S2, EIF2S3, EIF2S3B, EIF3B, EIF3G, EIF4ENIF1, EIF5A, EIF5AL1, ELF1, ELOVL2, EMC6, ENOX1, ENPP2, EPB41L4A, EPC1, EPSTI1,
ERBB3, ERCC6, ERN1, ESCO2, ETNPPL, EXOSC6, EXT1, EYA2, EZHIP, F11R, F13A1, F2R, F2RL1, FAM117A, FAM13A, FAM149A, FAM151A, FAM161B, FAM222B, FAM43B, FAM78B, FAM91A1, FANCM, FAT2, FBLN7,
FBXL7, FBXO27, FBXO43, FBXW12, FEZF2, FGD5, FGF14, FGFR3, FHOD3, FIGNL1, FILIP1, FKBP11, FKBP4, FN1, FRMD3, FRMD5, FSCN1, FSTL4, FTH1, FUS, FXYD4, GABARAPL1, GABARAPL3, GAD1, GATA6,
GBF1, GCHFR, GDAP1, GDE1, GDF9, GEM, GEMIN5, GGACT, GIT2, GLCCI1, GLIPR1, GLUD1, GLUD2, GMCL1, GMCL2, GNA14, GNAI1, GNPDA2, GPATCH1, GPC5, GPLD1, GPM6B, GPR137B, GPR143, GPR161,
GPR37, GPR39, GPRC5C, GPX4, GRID1, GRIK4, GRIN2B, GRM7, GRSF1, GSDME, GUCD1, H2AX, H3C13, H3C14, H3C15, HACD3, HAP1, HAVCR1, HEATR3, HENMT1, HES2, HHAT, HHEX, HIPK2, HIVEP1,
HJV, HK1, HMGA1, HNRNPD, HPDL, HPF1, HPS6, HS6ST1, HSF2BP, HUS1B, ICE1, ICOSLG, IGF2BP3, IGFBP1, IGFBP3, IGSF11, IL1RAPL1, IL1RAPL2, ILDR2, IMP4, IMPDH1, INPP1, INPP4B, INTS1, IP6K2,
IRAK2, IRF8, IRGM, ISG20L2, ISL1, ITGA4, ITGA9, ITM2B, ITPR1, JAG1, JARID2, JAZF1, JMJD4, JPH3, KALRN, KANK2, KARS1, KAT7, KCNG1, KCNH8, KCNK1, KCNN2, KDM1B, KDSR, KHDC1,
KHDC1L, KHDC3L, KIAA1549L, KIAA1671, KIF1A, KIT, KLF2, KLF3, KLF4, KLHDC7A, KLHL26, KLHL7, KPNA7, KRAS, KTI12, LAMA2, LASP1, LDHA, LDHAL6A, LDHAL6B, LEF1, LHX8, LINGO2, LIPG, LIX1,
LMAN2L, LMO7, LMOD3, LPAR2, LRCH3, LRFN4, LRRC17, LRRC3, LRRC8B, LSM10, LSM2, LUC7L, LYG2, LZTS3, MAF1, MAGEH1, MAN1C1, MAP2K1, MAP3K7CL, MAP9, MAPK4, MARCHF4, MAST2, MAT1A, MB21D2,
MBD3, MBD4, MED9, METRNL, MIA2, MIEF1, MIS18A, MIXL1, MMP17, MOCS3, MON2, MPDU1, MPI, MPP2, MPV17L2, MRAS, MRC1, MRFAP1, MRFAP1L1, MRGPRX2, MRGPRX3, MRPL17, MRPL20, MRPL28, MRPL48,
MRPL57, MRPS12, MRPS7, MSL2, MSRA, MTMR3, MTSS1, MXD1, MYBL2, MYCL, MYCLP1, MYO10, MYO1H, MYOCOS, NAIP, NALF2, NARF, NAV2, NCBP3, NCOA6, NDN, NECTIN2, NEDD1, NELFE, NELL1,
NID2, NINJ2, NLRP14, NLRP4, NLRP5, NLRP9, NOD1, NOL6, NOL7, NOP16, NOTO, NPAS3, NPC1, NPLOC4, NPTX1, NR2E1, NR2F2, NRXN1, NSG1, NSUN6, NTF4, NTMT1, NTN1, NUDT4, NUF2,
NUMB, ODF2L, OFD1, OGFRL1, OOEP, OR2AG1, OR2AG2, OR51E1, OR8G1, OR8G5, OST4, OTUD3, OVOL2, OXLD1, PAF1, PAG1, PALM, PAM, PAN2, PARL, PARM1, PARP12, PARP16, PARVG, PAXIP1,
PCDH11X, PCDH11Y, PCGF1, PCLO, PCOLCE2, PCP4L1, PCSK5, PDE8B, PDE9A, PDPK1, PDPK2P, PDPN, PEBP4, PGAM1, PGAM4, PGP, PHACTR3, PHEX, PHLDA3, PHOSPHO1, PIGL, PIN4, PIWIL1, PKDCC, PLEK2,
PLEKHG1, PLEKHG6, PLPP2, PLPPR1, PLS3, PLXNC1, PMP22, PMPCA, PNLDC1, POGZ, POLB, POLRMT, POPDC1, PPFIA2, PPIF, PPP1R26, PPP1R3C, PPP1R3D, PPP2CB, PPP2R5A, PRC1, PRDM10, PRDX4, PRELID2, PRKCG,
PRMT3, PRNP, PROCR, PRPF40A, PRPH, PRR13, PRR15, PRR5L, PRSS36, PSD3, PSEN2, PTHLH, PTK2B, PTMA, PTPN13, PTPN3, PTPRD, PTPRN2, PTTG1, PTTG2, PTTG3P, PURB, PUS1, PWP1, PXDN,
RAB27A, RAB27B, RAB9A, RABGAP1, RAF1, RANBP1, RASA3, RASD1, RBAK, RBBP7, RBIS, RBM26, RCBTB2, RCL1, REC114, REEP3, RHBDD1, RHOB, RIIAD1, RIMBP2, RIMKLA, RIOX2, RIPOR3, RITA1, RLN1,
RLN2, RMC1, RMND1, RNASE10, RNF10, RNF111, RNF130, RNF141, RNF150, RNF167, RNF20, RNF34, ROS1, RPL10L, RPL11, RPL13, RPL27, RPL35A, RPL39, RPN1, RPP25, RPRD2, RPS19, RPS2, RPS26,
RPS26P11, RPS29, RPS6, RPS6KA2, RPS6KB2, RPUSD1, RRAGC, RS1, RSPO2, RTP3, RTTN, RUNX1T1, RYR2, S100A11, SACK1E, SACK1F, SAMD3, SAMD4A, SAMD8, SAMTOR, SAP30BP, SAXO1, SCAND1, SCAPER, SCCPDH,
SDCCAG8, SDHAF1, SEC24C, SELENOT, SERBP1, SGCZ, SGMS2, SH3BGRL3, SH3BP5, SIGLEC10, SIGLEC11, SIGLEC16, SIN3A, SIRPA, SKOR1, SKP2, SLC12A5, SLC15A3, SLC16A9, SLC23A2, SLC25A16, SLC27A6, SLC35E4, SLC35G1, SLC35G3,
SLC35G4, SLC35G5, SLC35G6, SLC37A3, SLC37A4, SLC38A8, SLC39A12, SLC39A13, SLC3A1, SLC43A3, SLC45A3, SLC46A1, SLC47A1, SLC47A2, SLC5A11, SLC5A5, SLC66A2, SLC6A11, SLC6A20, SLC6A5, SLC6A8, SLC7A3, SLC7A9, SLCO3A1, SLCO4C1,
SMARCC2, SMIM10, SMIM10L2A, SMIM10L2B, SMIM14, SMYD4, SNF8, SNRPC, SOAT1, SOAT2, SOHLH2, SOX30, SPON1, SPRED2, SPSB2, SSU72, ST3GAL2, ST3GAL6, STAB2, STAG2, STAG3, STKLD1, STMN1, STMP1, STPG1,
STX11, STX2, STX6, SUGCT, SUN1, SUPT6H, SUSD2, SUSD3, SUSD6, SVEP1, SVOPL, SYCP2L, SYK, SYNE1, SYNE2, SYNGR2, SYNRG, SYT16, SYTL3, TAF3, TAFA2, TAFA3, TAFA4, TAOK3, TAS1R1,
TBC1D13, TCEA1, TCL1A, TDP1, TDRD1, TECTA, TENM4, TENT4A, TENT5C, TET3, TEX11, TEX2, TFAP2D, TFDP2, TFEB, TGFB3, TGIF1, THBS4, THRB, THSD7A, TIA1, TIFA, TIMM13, TIMM50, TIMM8B,
TJAP1, TM4SF5, TMC3, TMCC2, TMEM126B, TMEM131L, TMEM132B, TMEM132D, TMEM163, TMEM200A, TMEM203, TMEM204, TMEM223, TMEM252, TMEM259, TMEM70, TMEM74, TMEM92, TNIP2, TNPO3, TNRC6B, TOB1, TOMM22, TOMM40, TOX,
TPH2, TPK1, TPM2, TPST2, TRADD, TRAFD1, TRIAP1, TRIM42, TRIM43, TRIM43B, TRIM49, TRIM49B, TRIM49C, TRIM49D1, TRIM49D2, TRIM51, TRIM51G, TRIM64, TRIM64B, TRIM64C, TRIM77, TRMT2A, TRMT61A, TRPA1, TRPC3,
TSC1, TSHZ1, TSLIG1, TSPAN5, TSPAN7, TTC5, TUBA4A, TUBG2, TXLNB, UBA2, UBE2H, UBE2M, UBXN4, UCK1, UHRF2, UMODL1, UNC5C, UNC93A, UNG, UNKL, UQCC3, UQCRH, UQCRHL, URB2, URI1,
USH2A, USP13, USP2, USP44, UTF1, VASP, VMA21, VSIG10, WDCP, WDR18, WDR45, WDR5, WDR7, WDR70, WEE2, WHRN, WWTR1, XYLT1, YBX1, YDJC, YPEL1, ZAR1, ZBTB21, ZBTB39, ZBTB43,
ZBTB49, ZC3H13, ZCCHC14, ZCCHC2, ZCWPW1, ZFP36, ZFPM2, ZFR, ZFYVE1, ZHX3, ZMYND8, ZNF143, ZNF182, ZNF25, ZNF263, ZNF280C, ZNF397, ZNF449, ZNF462, ZNF668, ZNRD2, ZP2, ZSWIM3
